Organism: Mus musculus
Source: Alliance of Genome Resources curated wild-type expression (part 1 of 3)
Aspect: anatomical structure

Genes expressed here (1480):
- 4930544M13Rik: (TS23, RNA in situ) PMID:21267068
- 9130024F11Rik: (TS22, RNA in situ) PMID:14681479; (TS22, RNA in situ) PMID:17953485
- Aacs: (TS22, RNA in situ) PMID:14681479
- Aars1: (TS22, RNA in situ) PMID:14681479
- Aass: (TS22, RNA in situ) PMID:14681479
- Aatf: (TS22, RNA in situ) PMID:14681479
- Abat: (TS22, RNA in situ) PMID:14681479
- Abca1: (TS22, RNA in situ) PMID:14681479
- Abca7: (TS22, RNA in situ) PMID:14681479
- Abcb9: (TS22, RNA in situ) PMID:14681479
- Abcc4 (ATP-binding cassette, sub-family C member 4): (TS22, RNA in situ) PMID:14681479
- Abcc5: (TS22, RNA in situ) PMID:14681479
- Abcc9 (ATP-binding cassette, sub-family C member 9): (TS22, RNA in situ) PMID:14681479
- Abcd2: (TS22, RNA in situ) PMID:14681479
- Abcd3: (TS22, RNA in situ) PMID:14681479
- Abcf2: (TS22, RNA in situ) PMID:14681479
- Abcg1: (TS22, RNA in situ) PMID:14681479
- Abcg4: (TS22, RNA in situ) PMID:14681479
- Abl1: (TS22, RNA in situ) PMID:14681479
- Abt1: (TS22, RNA in situ) PMID:14681479
- Acaa1a: (TS22, RNA in situ) PMID:14681479
- Acaa2: (TS22, RNA in situ) PMID:14681479
- Acaca (acetyl-Coenzyme A carboxylase alpha): (TS22, RNA in situ) PMID:14681479
- Acad8: (TS22, RNA in situ) PMID:14681479
- Acad9: (TS22, RNA in situ) PMID:14681479
- Acadl: (TS22, RNA in situ) PMID:14681479
- Acadm: (TS22, RNA in situ) PMID:14681479
- Acadsb (acyl-Coenzyme A dehydrogenase, short/branched chain): (TS22, RNA in situ) PMID:14681479
- Acadvl: (TS22, RNA in situ) PMID:14681479
- Acat2: (TS22, RNA in situ) PMID:14681479
- Ache: (TS22, RNA in situ) PMID:14681479
- Acly: (TS22, RNA in situ) PMID:14681479
- Aco1: (TS22, RNA in situ) PMID:14681479
- Aco2: (TS22, RNA in situ) PMID:14681479
- Acot1: (TS22, RNA in situ) PMID:14681479
- Acot2 (acyl-CoA thioesterase 2): (TS22, RNA in situ) PMID:14681479
- Acot3: (TS22, RNA in situ) PMID:14681479
- Acot7: (TS22, RNA in situ) PMID:14681479
- Acox1: (TS22, RNA in situ) PMID:14681479
- Acsbg1: (TS22, RNA in situ) PMID:14681479
- Acsl1: (TS22, RNA in situ) PMID:14681479
- Acsl3: (TS22, RNA in situ) PMID:14681479
- Acsl4: (TS22, RNA in situ) PMID:14681479
- Acsl6: (TS22, RNA in situ) PMID:14681479
- Acss1: (TS22, RNA in situ) PMID:14681479
- Acss2: (TS22, RNA in situ) PMID:14681479
- Actc1: (TS22, RNA in situ) PMID:14681479
- Actr10: (TS22, RNA in situ) PMID:14681479
- Adamts1 (ADAM metallopeptidase with thrombospondin type 1 motif 1): (TS22, RNA in situ) PMID:14681479
- Adamts5: (TS22, RNA in situ) PMID:14681479
- Adar: (TS22, RNA in situ) PMID:14681479
- Adarb2: (TS22, RNA in situ) PMID:14681479
- Adat1: (TS22, RNA in situ) PMID:14681479
- Adcy1: (TS28, RNA in situ) PMID:16615126; (TS22, RNA in situ) PMID:14681479
- Adcy2: (TS28, RNA in situ) PMID:16615126; (TS22, RNA in situ) PMID:14681479
- Adcy3: (TS22, RNA in situ) PMID:14681479; (TS28, RNA in situ) PMID:16615126
- Adcy4: (TS22, RNA in situ) PMID:14681479
- Adcy5: (TS28, RNA in situ) PMID:16615126; (TS22, RNA in situ) PMID:14681479
- Adcy6: (TS28, RNA in situ) PMID:16615126; (TS22, RNA in situ) PMID:14681479
- Adcy7: (TS22, RNA in situ) PMID:14681479; (TS28, RNA in situ) PMID:16615126
- Adcy8: (TS28, RNA in situ) PMID:16615126; (TS22, RNA in situ) PMID:14681479; 1 more
- Adcy9 (adenylate cyclase 9): (TS22, RNA in situ) PMID:14681479; (TS28, RNA in situ) PMID:16615126
- Adhfe1: (TS22, RNA in situ) PMID:14681479
- Adsl: (TS22, RNA in situ) PMID:14681479
- Aff1: (TS22, RNA in situ) PMID:14681479
- Aff2: (TS22, RNA in situ) PMID:14681479
- Aff3: (TS22, RNA in situ) PMID:14681479
- Aff4: (TS22, RNA in situ) PMID:14681479
- Agk (acylglycerol kinase): (TS22, RNA in situ) PMID:14681479
- Agl: (TS22, RNA in situ) PMID:14681479
- Agpat3: (TS22, RNA in situ) PMID:14681479
- Agpat5: (TS22, RNA in situ) PMID:14681479
- Agps: (TS22, RNA in situ) PMID:14681479
- AI593442: (TS22, RNA in situ) PMID:14681479
- AI606473: (TS22, RNA in situ) PMID:14681479
- Ajap1: (TS23, RNA in situ) PMID:21267068
- Ak3: (TS22, RNA in situ) PMID:14681479
- Ak4 (adenylate kinase 4): (TS22, RNA in situ) PMID:14681479
- Akap8: (TS22, RNA in situ) PMID:14681479
- Akr1a1: (TS22, RNA in situ) PMID:14681479
- Akr1b1: (TS22, RNA in situ) PMID:14681479
- Aldh1a1: (TS22, RNA in situ) PMID:14681479
- Aldh1a3: (TS22, RNA in situ) PMID:14681479
- Aldh1l1: (TS22, RNA in situ) PMID:14681479
- Aldh2: (TS22, RNA in situ) PMID:14681479
- Aldh4a1: (TS22, RNA in situ) PMID:14681479
- Aldh6a1: (TS22, RNA in situ) PMID:14681479
- Aldh7a1: (TS22, RNA in situ) PMID:14681479
- Aldoa: (TS22, RNA in situ) PMID:14681479
- Aldoc: (TS22, RNA in situ) PMID:14681479
- Alg2: (TS22, RNA in situ) PMID:14681479
- Alk: (TS22, RNA in situ) PMID:16458083
- Ampd2: (TS22, RNA in situ) PMID:14681479
- Amy1: (TS22, RNA in situ) PMID:14681479
- Ankfn1: (TS28, knock-in reporter)
- Ano1: (TS22, RNA in situ) PMID:14681479; (TS26, RNA in situ) PMID:19059364
- Anp32a: (TS22, RNA in situ) PMID:14681479
- Anpep: (TS22, RNA in situ) PMID:14681479
- Ap2b1: (TS22, RNA in situ) PMID:14681479
- Ap2m1: (TS22, RNA in situ) PMID:14681479
- Apba2: (TS22, RNA in situ) PMID:14681479
- Apbb1: (TS22, RNA in situ) PMID:14681479
- Apc: (TS23, RNA in situ) PMID:21267068
- Apc2: (TS23, RNA in situ) PMID:21267068
- Apobec3: (TS22, RNA in situ) PMID:14681479
- Apoe: (TS22, RNA in situ) PMID:14681479
- App: (TS22, RNA in situ) PMID:14681479
- Arf3: (TS22, RNA in situ) PMID:14681479
- Arg2: (TS22, RNA in situ) PMID:14681479
- Arhgap11a: (TS22, RNA in situ) PMID:14681479
- Arhgap5: (TS22, RNA in situ) PMID:14681479; (TS22, RNA in situ) PMID:17953485
- Arhgef25: (TS23, RNA in situ) PMID:21267068
- Arid1a: (TS22, RNA in situ) PMID:14681479
- Arid1b: (TS22, RNA in situ) PMID:14681479
- Arnt: (TS23, RNA in situ) PMID:12502753
- Arnt2: (TS27, RNA in situ) PMID:12502753; (TS25, RNA in situ) PMID:12502753; 1 more
- Art1: (TS22, RNA in situ) PMID:14681479
- Arx: (TS22, RNA in situ) PMID:14681479; (TS22, RNA in situ) PMID:17953485
- Asah1 (N-acylsphingosine amidohydrolase 1): (TS22, RNA in situ) PMID:14681479
- Asb4: (TS22, RNA in situ) PMID:14681479
- Ascl2: (TS22, RNA in situ) PMID:14681479
- Asl: (TS22, RNA in situ) PMID:14681479
- Aspa: (TS22, RNA in situ) PMID:14681479
- Asrgl1: (TS22, RNA in situ) PMID:14681479
- Ass1: (TS22, RNA in situ) PMID:14681479
- Atf6b: (TS22, RNA in situ) PMID:14681479
- Atp1a1: (TS22, RNA in situ) PMID:14681479
- Atp1a2 (ATPase, Na+/K+ transporting, alpha 2 polypeptide): (TS22, RNA in situ) PMID:14681479
- Atp1b1: (TS23, RNA in situ) PMID:21267068; (TS22, RNA in situ) PMID:14681479
- Atp1b2: (TS22, RNA in situ) PMID:14681479
- Atp2b1: (TS22, RNA in situ) PMID:14681479
- Atp2b3: (TS22, RNA in situ) PMID:14681479
- Atp5f1c: (TS22, RNA in situ) PMID:14681479
- Atp5mg: (TS22, RNA in situ) PMID:14681479
- Atp5pb: (TS22, RNA in situ) PMID:14681479
- Atp5pd: (TS22, RNA in situ) PMID:14681479
- Atp5pf: (TS22, RNA in situ) PMID:14681479
- Atp6ap1: (TS22, RNA in situ) PMID:14681479
- Atp6v0a1: (TS22, RNA in situ) PMID:14681479
- Atp6v0b: (TS22, RNA in situ) PMID:14681479
- Atp6v0c: (TS22, RNA in situ) PMID:14681479
- Atp6v0e2: (TS22, RNA in situ) PMID:14681479
- Atp6v1a: (TS22, RNA in situ) PMID:14681479
- Atp6v1b2: (TS22, RNA in situ) PMID:14681479
- Atp6v1d: (TS22, RNA in situ) PMID:14681479
- Atp6v1e1: (TS22, RNA in situ) PMID:14681479
- Atp6v1g1: (TS22, RNA in situ) PMID:14681479
- Atp6v1g2: (TS22, RNA in situ) PMID:14681479
- Atp6v1h: (TS22, RNA in situ) PMID:14681479
- Atp7b: (TS22, RNA in situ) PMID:14681479
- Atp8a1: (TS22, RNA in situ) PMID:14681479
- Aurkaip1: (TS22, RNA in situ) PMID:14681479
- Auts2 (autism susceptibility candidate 2): (TS22, RNA in situ) PMID:14681479
- Avp: (TS22, RNA in situ) PMID:17953485; (TS22, RNA in situ) PMID:14681479
- B3galnt1: (TS22, RNA in situ) PMID:14681479
- B3galt2: (TS22, RNA in situ) PMID:14681479
- B3gat1: (TS22, RNA in situ) PMID:14681479
- B4galnt1: (TS22, RNA in situ) PMID:14681479
- B4galt3: (TS22, RNA in situ) PMID:14681479
- B4galt6: (TS22, RNA in situ) PMID:14681479
- B4gat1: (TS22, RNA in situ) PMID:14681479
- Bace2: (TS22, RNA in situ) PMID:14681479
- Bach1: (TS22, RNA in situ) PMID:14681479
- Bambi: (TS22, RNA in situ) PMID:14681479
- Barhl2 (BarH like homeobox 2): (TS27, RNA in situ) PMID:14998930; (TS22, RNA in situ) PMID:14681479; 1 more
- Bcan: (TS22, RNA in situ) PMID:17953485; (TS22, RNA in situ) PMID:14681479
- Bcat1: (TS27, RNA in situ) PMID:17150414; (TS28, RNA in situ) PMID:17150414
- Bcat2: (TS22, RNA in situ) PMID:14681479
- Bche: (TS22, RNA in situ) PMID:14681479
- Bckdha: (TS22, RNA in situ) PMID:14681479
- Bckdhb: (TS22, RNA in situ) PMID:14681479
- Bcl9: (TS23, RNA in situ) PMID:21267068
- Bco1: (TS22, RNA in situ) PMID:14681479
- Bdh1: (TS22, RNA in situ) PMID:14681479
- Bdnf: (TS22, RNA in situ) PMID:14681479; (TS22, RNA in situ) PMID:17953485
- Bdp1: (TS22, RNA in situ) PMID:14681479
- Bhlhe22: (TS22, RNA in situ) PMID:14681479
- Bicral: (TS22, RNA in situ) PMID:14681479
- Birc5: (TS22, RNA in situ) PMID:14681479
- Bmi1: (TS22, RNA in situ) PMID:14681479
- Bmp4: (TS22, RNA in situ) PMID:14681479
- Bmpr1a: (TS22, RNA in situ) PMID:14681479
- Bnip3l: (TS22, RNA in situ) PMID:14681479
- Brwd1: (TS22, RNA in situ) PMID:14681479
- Btf3 (basic transcription factor 3): (TS22, RNA in situ) PMID:14681479
- Btf3l4: (TS22, RNA in situ) PMID:14681479
- Btg3: (TS22, RNA in situ) PMID:14681479
- Btrc: (TS23, RNA in situ) PMID:21267068
- Bub1 (BUB1, mitotic checkpoint serine/threonine kinase): (TS22, RNA in situ) PMID:14681479
- Bub1b: (TS22, RNA in situ) PMID:14681479
- C1galt1 (core 1 synthase, glycoprotein-N-acetylgalactosamine 3-beta-galactosyltransferase, 1): (TS22, RNA in situ) PMID:14681479
- Ca1: (TS22, RNA in situ) PMID:14681479
- Ca10: (TS22, RNA in situ) PMID:14681479
- Ca11: (TS22, RNA in situ) PMID:14681479
- Ca15 (carbonic anhydrase 15): (TS22, RNA in situ) PMID:14681479; (TS22, RNA in situ) PMID:17626619
- Ca2 (carbonic anhydrase 2): (TS22, RNA in situ) PMID:14681479
- Ca8: (TS22, RNA in situ) PMID:14681479
- Cadps: (TS28, immunohistochemistry) PMID:16506193
- Calb1 (calbindin 1): (TS22, RNA in situ) PMID:14681479; (TS22, RNA in situ) PMID:17953485
- Calb2: (TS22, RNA in situ) PMID:17953485; (TS22, RNA in situ) PMID:14681479
- Calcb: (TS22, RNA in situ) PMID:14681479
- Calm1: (TS22, RNA in situ) PMID:14681479
- Calm2: (TS22, RNA in situ) PMID:14681479
- Calm3: (TS22, RNA in situ) PMID:14681479
- Camk2g: (TS22, RNA in situ) PMID:14681479
- Camta2 (calmodulin binding transcription activator 2): (TS23, RNA in situ) PMID:21267068
- Carns1: (TS22, RNA in situ) PMID:14681479
- Cars1: (TS22, RNA in situ) PMID:14681479
- Cask: (TS22, RNA in situ) PMID:14681479
- Cat: (TS22, RNA in situ) PMID:14681479
- Cbfb: (TS22, RNA in situ) PMID:14681479
- Cbr1: (TS22, RNA in situ) PMID:14681479
- Cbs: (TS22, RNA in situ) PMID:14681479
- Cbx1: (TS22, RNA in situ) PMID:14681479
- Cbx5: (TS22, RNA in situ) PMID:14681479
- Cck: (TS22, RNA in situ) PMID:17953485; (TS22, RNA in situ) PMID:14681479
- Ccn1: (TS22, RNA in situ) PMID:14681479
- Ccna2: (TS22, RNA in situ) PMID:14681479
- Ccnd2: (TS22, RNA in situ) PMID:14681479
- Ccnl2: (TS22, RNA in situ) PMID:14681479
- Cd38: (TS22, RNA in situ) PMID:14681479
- Cd81: (TS22, RNA in situ) PMID:14681479
- Cdc14a: (TS22, RNA in situ) PMID:14681479
- Cdc42: (TS23, RNA in situ) PMID:21267068
- Cdca7: (TS22, RNA in situ) PMID:14681479
- Cdh1: (TS22, RNA in situ) PMID:14681479
- Cdh10: (TS23, RNA in situ) PMID:21267068; (TS22, RNA in situ) PMID:14681479
- Cdh11: (TS22, RNA in situ) PMID:14681479
- Cdh13: (TS21, immunohistochemistry) PMID:32113967; (TS22, RNA in situ) PMID:17953485; 1 more
- Cdh2 (cadherin 2): (TS22, RNA in situ) PMID:14681479
- Cdh20 (cadherin 20): (TS22, RNA in situ) PMID:14681479
- Cdh4: (TS22, RNA in situ) PMID:14681479
- Cdh5: (TS22, RNA in situ) PMID:14681479
- Cdh6: (TS22, RNA in situ) PMID:14681479
- Cdh8: (TS22, RNA in situ) PMID:14681479; (TS22, RNA in situ) PMID:17953485
- Cdh9 (cadherin 9): (TS22, RNA in situ) PMID:14681479
- Cdipt: (TS22, RNA in situ) PMID:14681479
- Cdk1: (TS22, RNA in situ) PMID:14681479
- Cdk11b: (TS22, RNA in situ) PMID:14681479
- Cdk14: (TS22, RNA in situ) PMID:14681479
- Cdk4 (cyclin dependent kinase 4): (TS22, RNA in situ) PMID:14681479
- Cdk5: (TS22, RNA in situ) PMID:14681479
- Cdk5r1: (TS22, RNA in situ) PMID:14681479
- Cdkn1a: (TS22, RNA in situ) PMID:14681479
- Cdkn1c: (TS22, RNA in situ) PMID:14681479
- Cdo1: (TS22, RNA in situ) PMID:14681479
- Cds1: (TS22, RNA in situ) PMID:14681479
- Celsr3: (TS25, RNA in situ) PMID:16487141
- Cemip2: (TS22, RNA in situ) PMID:17953485; (TS22, RNA in situ) PMID:14681479
- Cenpf (centromere protein F): (TS22, RNA in situ) PMID:14681479
- Cer1: (TS22, RNA in situ) PMID:17953485; (TS22, RNA in situ) PMID:14681479
- Cerk: (TS22, RNA in situ) PMID:14681479
- Ces2g: (TS22, RNA in situ) PMID:14681479
- Cfap410 (cilia and flagella associated protein 410): (TS22, RNA in situ) PMID:14681479
- Chaf1b: (TS22, RNA in situ) PMID:14681479
- Chat: (TS22, RNA in situ) PMID:14681479
- Chd2: (TS22, RNA in situ) PMID:14681479
- Chdh: (TS22, RNA in situ) PMID:14681479
- Chkb: (TS22, RNA in situ) PMID:14681479
- Chodl: (TS22, RNA in situ) PMID:14681479
- Chrd: (TS22, RNA in situ) PMID:14681479
- Chrm3 (cholinergic receptor, muscarinic 3, cardiac): (TS22, RNA in situ) PMID:14681479
- Chrm4: (TS22, RNA in situ) PMID:14681479
- Chrna4: (TS22, RNA in situ) PMID:17953485; (TS22, RNA in situ) PMID:14681479
- Chrnb2: (TS22, RNA in situ) PMID:14681479
- Chrnb4 (cholinergic receptor, nicotinic, beta polypeptide 4): (TS22, RNA in situ) PMID:17953485; (TS22, RNA in situ) PMID:14681479
- Chst15: (TS22, RNA in situ) PMID:14681479
- Chst2: (TS22, RNA in situ) PMID:14681479
- Chsy1: (TS22, RNA in situ) PMID:14681479
- Cited2: (TS22, RNA in situ) PMID:14681479
- Ckb: (TS22, RNA in situ) PMID:14681479
- Ckm: (TS22, RNA in situ) PMID:14681479
- Ckmt1: (TS22, RNA in situ) PMID:14681479
- Clu: (TS22, RNA in situ) PMID:14681479
- Cmas: (TS22, RNA in situ) PMID:14681479
- Cnih1: (TS22, RNA in situ) PMID:14681479
- Cnih2 (cornichon family AMPA receptor auxiliary protein 2): (TS22, RNA in situ) PMID:14681479
- Cnih3: (TS22, RNA in situ) PMID:14681479
- Cnot1: (TS22, RNA in situ) PMID:14681479
- Cnot6: (TS22, RNA in situ) PMID:14681479
- Cnr1: (TS22, RNA in situ) PMID:14681479
- Cntn1: (TS22, RNA in situ) PMID:14681479
- Cntn3: (TS22, RNA in situ) PMID:14681479
- Cntnap5b: (TS23, RNA in situ) PMID:18949514
- Col18a1: (TS22, RNA in situ) PMID:14681479
- Col4a1: (TS22, RNA in situ) PMID:14681479
- Col6a1: (TS22, RNA in situ) PMID:14681479
- Comt (catechol-O-methyltransferase): (TS22, RNA in situ) PMID:14681479
- Copg1: (TS22, RNA in situ) PMID:14681479
- Cops2: (TS22, RNA in situ) PMID:14681479
- Cox10: (TS22, RNA in situ) PMID:14681479
- Cox4i1: (TS22, RNA in situ) PMID:14681479
- Cox4i2: (TS22, RNA in situ) PMID:14681479
- Cox5a: (TS22, RNA in situ) PMID:14681479
- Cox6a1: (TS22, RNA in situ) PMID:14681479
- Cox6b1: (TS22, RNA in situ) PMID:14681479
- Cox6c: (TS22, RNA in situ) PMID:14681479
- Cox7a2l: (TS22, RNA in situ) PMID:14681479
- Coxfa4 (cytochrome c oxidase associated subunit FA4): (TS22, RNA in situ) PMID:14681479
- Cpd: (TS22, RNA in situ) PMID:14681479
- Cpe: (TS22, RNA in situ) PMID:14681479
- Cplx1: (TS23, RNA in situ) PMID:21267068
- Cpt1a: (TS22, RNA in situ) PMID:14681479
- Cpt1c (carnitine palmitoyltransferase 1c): (TS22, RNA in situ) PMID:14681479
- Cpt2: (TS22, RNA in situ) PMID:14681479
- Cpxm1: (TS22, RNA in situ) PMID:14681479
- Crabp1 (cellular retinoic acid binding protein I): (TS22, RNA in situ) PMID:14681479
- Crat (carnitine acetyltransferase): (TS22, RNA in situ) PMID:14681479
- Crb1: (TS22, RNA in situ) PMID:14681479
- Crls1: (TS22, RNA in situ) PMID:14681479
- Cry2: (TS22, RNA in situ) PMID:14681479
- Cryzl1: (TS22, RNA in situ) PMID:14681479
- Cs (citrate synthase): (TS22, RNA in situ) PMID:14681479
- Csl: (TS22, RNA in situ) PMID:14681479
- Csmd3: (TS23, RNA in situ) PMID:21267068
- Csnk1d: (TS23, RNA in situ) PMID:21267068
- Csnk1e: (TS23, RNA in situ) PMID:21267068
- Csnk2a1 (casein kinase 2, alpha 1 polypeptide): (TS23, RNA in situ) PMID:21267068; (TS22, RNA in situ) PMID:14681479
- Csnk2a2: (TS22, RNA in situ) PMID:14681479; (TS23, RNA in situ) PMID:21267068
- Csnk2b (casein kinase 2, beta polypeptide): (TS23, RNA in situ) PMID:21267068
- Csrp1: (TS22, RNA in situ) PMID:14681479
- Ctnna1: (TS22, RNA in situ) PMID:14681479
- Ctnna2 (catenin alpha 2): (TS22, RNA in situ) PMID:14681479
- Ctnnb1: (TS22, RNA in situ) PMID:14681479; (TS23, RNA in situ) PMID:21267068
- Ctnnbip1: (TS23, RNA in situ) PMID:21267068
- Ctps1: (TS22, RNA in situ) PMID:14681479
- Ctps2: (TS22, RNA in situ) PMID:14681479
- Ctsa: (TS22, RNA in situ) PMID:14681479
- Cul5: (TS22, knock-in reporter) PMID:30269386; (TS24, knock-in reporter) PMID:30269386; 1 more
- Cux1: (TS22, RNA in situ) PMID:14681479
- Cxcl12: (TS22, RNA in situ) PMID:14681479
- Cxxc4: (TS23, RNA in situ) PMID:21267068
- Cyp26a1: (TS22, RNA in situ) PMID:14681479
- Cyp26b1: (TS22, RNA in situ) PMID:14681479
- Cyp2j6: (TS22, RNA in situ) PMID:14681479
- Cyp2j9: (TS22, RNA in situ) PMID:14681479
- Cyp39a1: (TS22, RNA in situ) PMID:14681479
- Cyp3a11: (TS22, RNA in situ) PMID:14681479
- Cyp4f13: (TS22, RNA in situ) PMID:14681479
- Cyp4f14: (TS22, RNA in situ) PMID:14681479
- Cyp51 (cytochrome P450, family 51): (TS22, RNA in situ) PMID:14681479
- Cyp7b1: (TS22, RNA in situ) PMID:14681479
- D16Ertd472e: (TS22, RNA in situ) PMID:14681479
- Daam1: (TS23, RNA in situ) PMID:21267068
- Daam2: (TS23, RNA in situ) PMID:21267068
- Dab1: (TS22, RNA in situ) PMID:14681479
- Dach2: (TS23, RNA in situ) PMID:21267068
- Dact1: (TS23, RNA in situ) PMID:21267068
- Dars1: (TS22, RNA in situ) PMID:14681479
- Dazap1 (DAZ associated protein 1): (TS22, RNA in situ) PMID:14681479
- Dbt: (TS22, RNA in situ) PMID:14681479
- Dclk2: (TS22, RNA in situ) PMID:14681479
- Dcn: (TS22, RNA in situ) PMID:14681479
- Ddah1: (TS22, RNA in situ) PMID:14681479
- Ddah2: (TS22, RNA in situ) PMID:14681479
- Ddc (dopa decarboxylase): (TS22, RNA in situ) PMID:14681479
- Ddo: (TS22, RNA in situ) PMID:14681479
- Ddost (dolichyl-di-phosphooligosaccharide-protein glycotransferase): (TS22, RNA in situ) PMID:14681479
- Ddx5: (TS22, RNA in situ) PMID:14681479
- Degs1: (TS22, RNA in situ) PMID:14681479
- Dennd6b: (TS23, RNA in situ) PMID:21267068
- Dgkg: (TS22, RNA in situ) PMID:14681479
- Dhcr24: (TS22, RNA in situ) PMID:14681479
- Dhfr: (TS22, RNA in situ) PMID:14681479
- Dhrs3: (TS22, RNA in situ) PMID:14681479
- Dkk1 (dickkopf WNT signaling pathway inhibitor 1): (TS23, RNA in situ) PMID:21267068; (TS22, RNA in situ) PMID:14681479
- Dkk3: (TS22, RNA in situ) PMID:14681479; (TS23, RNA in situ) PMID:21267068
- Dkk4: (TS23, RNA in situ) PMID:21267068; (TS22, RNA in situ) PMID:14681479
- Dlat: (TS22, RNA in situ) PMID:14681479
- Dld: (TS22, RNA in situ) PMID:14681479
- Dlk1: (TS22, RNA in situ) PMID:14681479
- Dll1: (TS22, RNA in situ) PMID:14681479
- Dlst: (TS22, RNA in situ) PMID:14681479
- Dlx1: (TS22, RNA in situ) PMID:14681479
- Dlx3: (TS22, RNA in situ) PMID:14681479
- Dlx5: (TS22, RNA in situ) PMID:14681479
- Dmrta2: (TS26, RNA in situ) PMID:41630050; (TS22, RNA in situ) PMID:14681479
- Dmrtb1: (TS26, RNA in situ) PMID:41630050
- Dnajb9: (TS22, RNA in situ) PMID:14681479
- Dnajc16: (TS22, RNA in situ) PMID:14681479
- Dpf1: (TS22, RNA in situ) PMID:14681479
- Dpf2: (TS22, RNA in situ) PMID:14681479
- Dpysl2: (TS22, RNA in situ) PMID:14681479
- Dpysl3: (TS22, RNA in situ) PMID:14681479
- Dpysl4: (TS22, RNA in situ) PMID:14681479
- Drd1 (dopamine receptor D1): (TS22, RNA in situ) PMID:14681479
- Drd2: (TS22, RNA in situ) PMID:14681479
- Drd4: (TS22, RNA in situ) PMID:14681479
- Drg1: (TS22, RNA in situ) PMID:14681479
- Dscc1: (TS23, RNA in situ) PMID:21267068
- Dtd1: (TS22, RNA in situ) PMID:14681479
- Dtx1: (TS22, RNA in situ) PMID:14681479; (TS22, RNA in situ) PMID:17953485
- Dusp1: (TS22, RNA in situ) PMID:14681479
- Dusp10 (dual specificity phosphatase 10): (TS22, RNA in situ) PMID:14681479
- Dusp14: (TS22, RNA in situ) PMID:14681479
- Dusp16: (TS22, RNA in situ) PMID:14681479
- Dusp22: (TS22, RNA in situ) PMID:14681479
- Dusp9: (TS22, RNA in situ) PMID:14681479
- Dvl1: (TS23, RNA in situ) PMID:21267068; (TS25, RNA in situ) PMID:16487141
- Dvl2: (TS23, RNA in situ) PMID:21267068; (TS25, RNA in situ) PMID:16487141
- Dvl3: (TS25, RNA in situ) PMID:16487141; (TS23, RNA in situ) PMID:21267068
- Dync1i1: (TS23, RNA in situ) PMID:21267068
- E2f3 (E2F transcription factor 3): (TS22, RNA in situ) PMID:14681479
- E2f4: (TS22, RNA in situ) PMID:14681479
- E2f6: (TS22, RNA in situ) PMID:14681479
- E4f1: (TS22, RNA in situ) PMID:14681479
- Ebf1: (TS22, RNA in situ) PMID:14681479
- Echdc2: (TS22, RNA in situ) PMID:14681479
- Echs1: (TS22, RNA in situ) PMID:14681479
- Eci2: (TS22, RNA in situ) PMID:14681479
- Efna1: (TS22, RNA in situ) PMID:14681479
- Efna3: (TS22, RNA in situ) PMID:14681479
- Efna5: (TS24, immunohistochemistry) PMID:20738842; (TS27, immunohistochemistry) PMID:20738842; 3 more
- Efnb1: (TS22, RNA in situ) PMID:14681479
- Efnb3: (TS22, RNA in situ) PMID:14681479; (TS22, RNA in situ) PMID:17953485
- Ehhadh: (TS22, RNA in situ) PMID:14681479
- Ehmt2: (TS22, RNA in situ) PMID:14681479
- Elf1: (TS22, RNA in situ) PMID:14681479
- Elk1: (TS22, RNA in situ) PMID:14681479
- Elk3: (TS22, RNA in situ) PMID:14681479
- Elovl2: (TS22, RNA in situ) PMID:14681479
- Elovl5: (TS22, RNA in situ) PMID:14681479
- Elovl6: (TS22, RNA in situ) PMID:14681479
- Emx1: (TS26, immunohistochemistry) PMID:9831645
- Emx2: (TS26, immunohistochemistry) PMID:9831645; (TS28, immunohistochemistry) PMID:9831645
- En1: (TS22, RNA in situ) PMID:14681479; (TS22, RNA in situ) PMID:9405645; 2 more
- En2: (TS27, RNA in situ) PMID:11312297; (TS27, immunohistochemistry) PMID:11312297
- Enc1: (TS22, RNA in situ) PMID:14681479
- Eno1: (TS22, RNA in situ) PMID:14681479
- Eno2: (TS22, RNA in situ) PMID:14681479
- Eno3: (TS22, RNA in situ) PMID:14681479
- Enpp2: (TS22, RNA in situ) PMID:14681479
- Entpd1: (TS22, RNA in situ) PMID:14681479
- Entpd3: (TS22, RNA in situ) PMID:14681479
- Entpd6: (TS22, RNA in situ) PMID:14681479
- Eomes: (TS22, RNA in situ) PMID:14681479; (TS22, RNA in situ) PMID:10407135; 1 more
- Epcip: (TS22, RNA in situ) PMID:14681479
- Epha3: (TS22, RNA in situ) PMID:14681479
- Epha4: (TS22, RNA in situ) PMID:14681479
- Epha7 (Eph receptor A7): (TS22, RNA in situ) PMID:14681479
- Epha8: (TS22, RNA in situ) PMID:14681479
- Ephb1: (TS22, RNA in situ) PMID:14681479
- Ephb2: (TS22, RNA in situ) PMID:14681479
- Ephb6: (TS22, RNA in situ) PMID:14681479
- Eps8l3: (TS22, RNA in situ) PMID:14681479
- Erg: (TS22, RNA in situ) PMID:14681479
- Erh: (TS22, RNA in situ) PMID:14681479
- Esco2: (TS22, RNA in situ) PMID:14681479
- Esd: (TS22, RNA in situ) PMID:14681479
- Esr1: (TS22, RNA in situ) PMID:14681479
- Esrrb: (TS22, RNA in situ) PMID:14681479
- Esrrg: (TS26, RNA in situ) PMID:11025225
- Etfa: (TS22, RNA in situ) PMID:14681479
- Etfdh: (TS22, RNA in situ) PMID:14681479
- Ets1 (Ets proto-oncogene 1, transcription factor): (TS22, RNA in situ) PMID:14681479
- Etv6: (TS22, RNA in situ) PMID:14681479
- Eva1c (eva-1 homolog C): (TS22, RNA in situ) PMID:14681479
- Ext1: (TS22, RNA in situ) PMID:14681479
- Ext2: (TS22, RNA in situ) PMID:14681479
- Extl3: (TS22, RNA in situ) PMID:14681479
- Ezr: (TS22, RNA in situ) PMID:14681479
- Fabp3: (TS22, RNA in situ) PMID:14681479
- Fads1: (TS22, RNA in situ) PMID:14681479
- Fads2: (TS22, RNA in situ) PMID:14681479
- Fah: (TS22, RNA in situ) PMID:14681479
- Fam114a2: (TS22, RNA in situ) PMID:14681479
- Fars2: (TS22, RNA in situ) PMID:14681479
- Farsa: (TS22, RNA in situ) PMID:14681479
- Farsb: (TS22, RNA in situ) PMID:14681479
- Fasn: (TS22, RNA in situ) PMID:14681479
- Fdft1: (TS23, RNA in situ) PMID:21267068; (TS22, RNA in situ) PMID:14681479
- Fdps: (TS22, RNA in situ) PMID:14681479
- Fev: (TS22, RNA in situ) PMID:14681479
- Fgf1 (fibroblast growth factor 1): (TS22, RNA in situ) PMID:14681479
- Fgf10: (TS22, RNA in situ) PMID:14681479
- Fgf11: (TS22, RNA in situ) PMID:14681479
- Fgf12: (TS22, RNA in situ) PMID:16123981; (TS22, RNA in situ) PMID:14681479
- Fgf13: (TS22, RNA in situ) PMID:14681479; (TS22, RNA in situ) PMID:16123981
- Fgf14: (TS22, RNA in situ) PMID:17953485; (TS22, RNA in situ) PMID:14681479
- Fgf18: (TS22, RNA in situ) PMID:16123981; (TS22, RNA in situ) PMID:14681479
- Fgf3: (TS22, RNA in situ) PMID:14681479
- Fgf8: (TS22, RNA in situ) PMID:14681479
- Fgf9: (TS22, RNA in situ) PMID:14681479
- Fgfr1: (TS22, RNA in situ) PMID:14681479
- Fgfr2: (TS22, RNA in situ) PMID:14681479
- Fgfr3: (TS22, RNA in situ) PMID:14681479
- Fgfr4: (TS22, RNA in situ) PMID:14681479
- Fh1: (TS22, RNA in situ) PMID:14681479
- Fhl1: (TS22, RNA in situ) PMID:14681479
- Fkbp3: (TS22, RNA in situ) PMID:14681479
- Flot1: (TS22, RNA in situ) PMID:14681479
- Folr1: (TS22, RNA in situ) PMID:14681479
- Foxa1: (TS22, RNA in situ) PMID:14681479; (TS23, RNA in situ) PMID:8187630
- Foxa2: (TS22, RNA in situ) PMID:14681479; (TS23, RNA in situ) PMID:8187630
- Foxb1: (TS22, RNA in situ) PMID:14681479
- Foxb2: (TS22, RNA in situ) PMID:14681479; (TS27, RNA in situ) PMID:8861101
- Foxd2: (TS22, RNA in situ) PMID:14681479
- Foxe3: (TS22, RNA in situ) PMID:14681479
- Foxi1: (TS22, RNA in situ) PMID:14681479
- Foxj1: (TS22, RNA in situ) PMID:14681479
- Foxj2: (TS22, RNA in situ) PMID:14681479
- Foxm1: (TS22, RNA in situ) PMID:14681479

Structure: midbrain tegmentum
Identifier: EMAPA:18215
Parent terms: part of midbrain
Child terms with annotated genes: dorsal raphe nucleus (41); dorsal tegmental nucleus (8); edinger-westphal nucleus (7); interpeduncular nucleus (42); nucleus of darkschewitsch (3); oculomotor nucleus (21); parabigeminal nucleus (3); red nucleus (46); reticular tegmental nucleus (10); trochlear nucleus (9)
